Organism: Rattus norvegicus
Source: Gene Ontology annotations
Aspect: molecular function
Evidence codes: IEA electronic annotation; ISO sequence orthology; ISS sequence or structural similarity

Genes annotated directly (7):
- Kat7 (lysine acetyltransferase 7): enables, ISS; ISO
- Kat8 (lysine acetyltransferase 8): contributes to, ISS; ISO | enables, ISS; ISO
- Meaf6 (MYST/Esa1-associated factor 6): contributes to, ISO
- Jade1 (jade family PHD finger 1): contributes to, ISO
- Jade2 (jade family PHD finger 2): enables, ISO
- Ing3 (inhibitor of growth family, member 3): enables, ISO
- Kat6a (lysine acetyltransferase 6A): enables, IEA; ISO

Genes annotated directly: contributes to, IEA; ISO (4):
- Brd1 (bromodomain containing 1)
- Brpf1 (bromodomain and PHD finger containing, 1)
- Brpf3 (bromodomain and PHD finger containing, 3)
- Ing4 (inhibitor of growth family, member 4)

GO term: histone H4K8 acetyltransferase activity
Catalysis of the reaction: acetyl-CoA + histone H4 L-lysine (position 8) = CoA + histone H4 N6-acetyl-L-lysine (position 8).
Identifier: GO:0043996
Synonyms: histone acetylase activity (H4-K8 specific); histone acetyltransferase activity (H4-K8 specific); histone lysine N-acetyltransferase activity (H4-K8 specific)
Parent terms: is a histone H4 acetyltransferase activity
